# Arteriovenous Malformations of the Brain

Organism: Homo sapiens
Source: miEAA, HMDD precursor

microRNAs (1):
- hsa-mir-200b
